# PBX1 (PBX homeobox 1)

Organism: Homo sapiens
Source: ChEA3 tissue library, heart
Content: genes co-expressed with the factor in samples of this tissue

Co-expressed genes (299):
CFAP221, ARID2, ZNF207, ABI2, KDM6A, PCDH7, CTTNBP2, MYOCD, ARHGAP32, SP1, RUNX1T1, NIPBL, SSBP2, SETD2, SPIN1, MPHOSPH9, QSER1, REST, ZBTB34, CPSF6, MLLT10, FRAS1, RBM12, TJP1, DDX17,
ZNF660, ZNF445, RNF38, ZNF318, TIA1, FIGN, CKAP5, SEMA6D, CTNND1, ZNF532, ZNF134, DNMT3A, ATF7IP, NCBP3, CHD8, CEP95, ZNF606, ADAM22, MCM8, RTTN, CCDC14, NUP155, ZKSCAN3, TUT4, RAD54L2,
SMAD9, CDK6, SIN3A, IPO9, ZNF85, JMJD1C, RBL1, SMC3, TCERG1, RBM26, RPRD2, TRIM24, POGK, BAZ1B, HEATR6, XRCC2, BMPR1A, SMC1A, CCNT2, DMTF1, MBTD1, EZH2, TOPBP1, SIMC1, DICER1,
FGF13, ZBTB5, IREB2, RCOR1, CENPC, CEP57, E2F8, AMER1, CELF1, ZSCAN25, CBX5, ELF2, TET1, FREM1, TTI1, SFPQ, NUP153, NSD3, GLI3, SENP1, ARHGAP42, FUBP1, PSMD10P1, PDS5B, DZIP3,
WDR76, ZNF254, WEE1, EMSY, CGNL1, U2SURP, CNTRL, POLD3, PHACTR4, ZNF714, SUDS3, CASP2, ZNF43, CPAP, ZNF644, MAP2K4, RBM33, MDM4, ICE2, CTCF, BPTF, ZNF776, TMTC2, MAK, LIN54,
SPATA7, RBFOX2, ARHGAP19, BCL9, ZDBF2, HIP1, KIAA1958, N4BP2, POU2F1, DTL, PAXIP1, POLA1, XPO7, TPR, TTC28, DDX18, LAPTM4B, ADNP, ZNF587, KANSL1, PTBP2, TP53BP1, KIF18A, FIRRM, NFYA,
WDR27, GRK3, PTPRD, KDM3B, BRIP1, TOP2B, MSH5, TNKS, GATAD2B, BCAS3, ZC4H2, ZNF93, ATP6V0A2, STRBP, CBFA2T2, TTC17, KCTD3, RFC5, USP51, SUPT20H, KIF24, MED28, SYNRG, WDR35, MTPAP,
VEZT, KMT5B, KIAA1143, XRCC5, TRIM33, SUV39H2, KIF23, PRPF8, LRP6, INTS6L, ZNF652, GEN1, KIAA0753, USP42, TARBP1, ZNF516, TSPYL3, PRR14L, BTBD7, CSRNP3, E2F2, SPICE1, CTPS2, RNFT2, PHLPP1,
ADGRL2, CEP43, FRMD4B, ZKSCAN8, AUTS2, HUNK, SMARCAD1, DCAF7, ASPM, ZSCAN12, CNOT1, ZNF521, PCDHA4, NR2C2, UBN2, ZMYM3, DYRK2, DNAJC6, SLX4IP, ZNF678, GPATCH2, ZNF507, HACE1, SETDB1, DUSP16,
PWWP2A, POLE, SF3B1, RANBP17, UNC5C, FLVCR1, LGR4, TOP2A, RBBP8, ZNF35, PURB, ALG9, NCOA6, ARID1A, ERBB4, RP11-175P13.3, FAM111B, MAPK8, ZNF431, TNRC6C, TMPO, ANKRD17, ROBO2, CHD6, S100PBP,
BTF3L4, MSH2, ATAD2B, ZNF623, LUC7L, EIF4G2, TTC3, NEMP1, FOXJ3, RFC3, PUM1, ALDH7A1, SENP5, MRPL42, CIT, AKAP5, HNRNPR, RACGAP1, MTRFR, KIF15, LIFR, ZIK1, GINS1, MIS18BP1, IL17RD,
CSE1L, PRRC2C, MYEF2, SAP130, ALG13, MID1, CSTF1, MSL2, ATXN2, CSPP1, POLR2D, ZNF195, ZNF697, CEP162, ZMYND8, ZNF708, MARCHF6, PYGO1, MAGI3, MBD5, ZNF551, FARP1, ZNF334, CAPRIN1
